Gene list: CDK1
Species: Homo sapiens
Database: Harmonizome dataset Hub Proteins Protein-Protein Interactions
Description: cyclin-dependent kinase 1. The protein encoded by this gene is a member of the Ser/Thr protein kinase family. This protein is a catalytic subunit of the highly conserved protein kinase complex known as M-phase promoting factor (MPF), which is essential for G1/S and G2/M phase transitions of eukaryotic cell cycle. Mitotic cyclins stably associate with this protein and function as regulatory subunits. The kinase activity of this protein is controlled by cyclin accumulation and destruction through the cell cycle. The phosphorylation and dephosphorylation of this protein also play important regulatory roles in cell cycle control. Alternatively spliced transcript variants encoding different isoforms have been found for this gene. [provided by RefSeq, Mar 2009] (NCBI Entrez Gene Database, 983)
Link: http://www.ncbi.nlm.nih.gov/gene/983
Set type: hub protein
Association: protein-hub protein associations from aggregated protein-protein interaction data
Measurement: association by data aggregation

Genes (652):
AAK1, AAR2, ABCB9, ABL1, ABLIM1, ACLY, ACTR3, ADCY6, ADD1, AFDN, AFF4, AHNAK, AKT1S1, AMPH, ANAPC1, ANAPC2, ANAPC4, ANAPC7, ANK1, ANK2, ANLN, ANXA4, ANXA8, APBA2, APLP2,
APP, APPL1, AR, ARF4, ARFGAP1, ARHGEF12, ASPH, ASXL2, ATN1, ATXN2L, AURKA, AURKB, BAD, BAG3, BARD1, BCL2, BCL2L11, BCL7C, BCLAF1, BCR, BIN1, BIRC5, BIRC6, BLM, BORA,
BPTF, BRCA1, BRCA2, BSG, BUB1, BUB1B, C11orf68, CA2, CACNA1G, CACNB2, CACNB4, CACNG2, CALD1, CANX, CAPZA2, CARHSP1, CASKIN1, CASP8, CASP9, CBFA2T2, CCNA1, CCNA2, CCNB1, CCNB1IP1, CCNB2,
CCND1, CCNE1, CCNF, CCNO, CCNT2, CDC16, CDC20, CDC23, CDC25A, CDC25B, CDC25C, CDC27, CDC5L, CDC7, CDCA2, CDK1, CDK12, CDK13, CDK16, CDK17, CDK5, CDK7, CDKN1A, CDKN1B, CDKN1C,
CDKN3, CDT1, CEBPA, CEBPB, CEP43, CEP55, CEP72, CHAF1B, CHEK1, CHEK2, CHTF18, CIC, CIITA, CKAP2, CKS1B, CKS2, CLASRP, CNOT4, CNOT7, COASY, CORO1C, CPS1, CREM, CRKL, CRYAA,
CSNK2A1, CSNK2A2, CSNK2B, CTNNA2, CTPS1, CTR9, CTTN, CUX1, CXADR, DAB1, DAB2, DBN1, DCP1A, DCTN1, DCX, DDIT3, DDX23, DDX3X, DDX42, DDX5, DEDD, DES, DHX29, DHX9, DIAPH1,
DIDO1, DLG1, DLGAP5, DMAP1, DNM1, DNM1L, DNM2, DNMT1, DPYSL2, DUSP1, DUT, DYNC1H1, DYNC1LI1, E2F1, E2F3, E2F4, ECT2, EEF1D, EEF2, EEF2K, EFHD2, EFTUD2, EGFR, EIF2AK2, EIF4A1,
EIF4EBP1, ELAVL1, ELF1, EMSY, EP400, EPB41, EPB41L1, EPB41L2, EPN1, EPS15, ERBB2, ERBIN, ERCC2, ERCC6L, ESPL1, ESR1, ESRRA, EVPL, EXO1, EZH2, EZR, FADD, FAM193A, FANCA, FANCC,
FANCG, FBXO38, FEN1, FIP1L1, FLII, FLNA, FOLR1, FOSL2, FOXK2, FOXM1, FOXO1, FUBP1, FYN, FZR1, GABBR1, GADD45A, GADD45B, GADD45G, GAPDH, GAPVD1, GBF1, GDI2, GFAP, GIGYF2, GJA1,
GMIP, GMPS, GNAI2, GNB1, GNB2, GNB4, GOLGA2, GORASP1, GRB10, GRIN2A, GRM5, GRSF1, GYS1, H1-1, H1-4, HELB, HMGA1, HMGA2, HMGB1, HMGCS1, HMGN5, HNRNPA1, HNRNPA1L2, HNRNPD, HNRNPK,
HNRNPU, HNRNPUL1, HOMEZ, HSPA2, HSPA4, HSPB8, ID2, IDE, IFNAR2, IGF1R, IGSF9B, IKBKB, IL16, INCENP, ING1, IQGAP1, IREB2, IRS1, IRS2, ISL2, ITPR1, JUND, KAT5, KAT7, KCNB1,
KCNE1, KDM4B, KDM5A, KDM6A, KHDRBS1, KIF11, KIF1B, KIF20B, KIF22, KIF24, KIF2C, KLF16, KMT2A, KMT2D, KMT2E, KMT5A, KRT18, KRT8, LAT, LATS1, LBR, LCP2, LDHA, LEF1, LGTN,
LIG1, LIG3, LIMD1, LMNA, LMNB1, LMNB2, LRRC7, LYN, LZTS1, MAD1L1, MAP1B, MAP1S, MAP2, MAP2K1, MAP3K8, MAP4, MAP4K4, MAP7, MAPK10, MAPK6, MAPK8, MAPK8IP1, MAPK8IP3, MAPKAPK2, MAPT,
MARCKS, MBP, MCL1, MCM3, MCM4, MDC1, MDM4, MED1, MEF2A, MEF2C, MGMT, MIER1, MISP, MKI67, MN1, MNDA, MPLKIP, MPRIP, MUC1, MYB, MYBBP1A, MYBL2, MYC, MYCBP2, MYOD1,
MYT1, NAGK, NASP, NCAM1, NCAPD2, NCAPG, NCK2, NCOA1, NCOA3, NCOR2, NDE1, NDEL1, NEDD1, NEFH, NELFA, NES, NEUROD1, NEXN, NF1, NFATC2, NFATC3, NFIB, NFRKB, NIFK, NINL,
NME1, NME2, NME2P1, NOC2L, NOLC1, NOTCH2, NPM1, NR5A1, NRF1, NSFL1C, NSUN2, NUCKS1, NUCLEOLIN, NUMA1, NUP210, NUP214, NUP50, NUP98, ODF2, OGFR, ORC1, ORC6, OSBPL11, PACS1, PAICS,
PAK1, PAK1IP1, PAK5, PAK6, PALLD, PALM, PALM2AKAP2, PARD3, PBK, PCDH1, PCF11, PCLO, PCNA, PCYT1A, PDIA3, PDLIM4, PDLIM7, PDS5B, PGK1, PHACTR1, PHC3, PHF12, PHF8, PHGDH, PI4KB,
PIK3C2A, PIK3C3, PIN1, PIP5K1C, PITPNM1, PKM, PKMYT1, PKN1, PKN2, PKP4, PLEC, PLEKHA6, PLXNA2, PNISR, POC5, POFUT4, POGZ, POLA1, POLR1G, POLR2A, POU2F1, PPARGC1A, PPFIA1, PPFIA3, PPIA,
PPL, PPP1CA, PPP1CC, PPP1R12A, PPP1R1A, PPP1R1B, PPP2R1A, PPP2R1B, PPP4R2, PRC1, PRDM2, PRDX1, PRKAB1, PRKCB, PRP4K, PRPF8, PTBP2, PTCH1, PTH1R, PTHLH, PTMA, PTPN1, PTPN2, PTTG1, PTTG2,
PYCR2, RAB1A, RAB4A, RAB5B, RACGAP1, RAD9A, RANBP10, RANBP2, RANGAP1, RAP1GAP, RARA, RB1, RBBP5, RBBP6, RBBP8, RBM6, RCC1, REPS2, RERE, RFC1, RGCC, RGPD3, RGPD4, RGPD5, RGPD6,
RGPD8, RPA2, RPAP1, RPRD1B, RPS6KA3, RPS6KA4, RPS6KB1, RPTOR, RRM2, RSL1D1, RUNX1, RUNX2, RXRA, SAMHD1, SCML2, SCN4A, SEC16A, SERPINB5, SET, SF3B1, SFN, SFSWAP, SGTA, SIRT1, SIRT2,
SKIC2, SKP1, SKP2, SLBP, SLC9A1, SMARCAD1, SMARCC1, SMARCC2, SMTN, SNAP91, SNRNP200, SNRNP40, SNRNP70, SNTA1, SNW1, SON, SORBS1, SOS1, SPAG5, SPAST, SPECC1, SPEN, SPIB, SPRR2A, SPRR2B,
SPRR2C, SPRR2E, SPTBN1, SPTBN2, SQSTM1, SRC, SRCIN1, SREBF1, SRRM1, SRRM2, SRRT, SRSF2, SRSF5, SRSF9, SSBP1, SSBP4, SSR1, STIM1, STIP1, STMN1, STMN2, STUB1, SUPT5H, SVIL, SYN1,
SYN3, TAF2, TAF3, TAL1, TAOK1, TCF20, TCOF1, TERF1, TFPT, TGFBR2, TH, TJP1, TK1, TLE1, TLE2, TLE3, TLE4, TMEM245, TMOD3, TMPO, TNFRSF1B, TOP1, TOP2A, TOP2B, TP53,
TP53BP1, TP73, TPP1, TPX2, TRA2B, TRERF1, TRIM29, TSC1, TSC2, TSPYL2, TSSC4, TUBB, TYMP, U2AF2, U2SURP, UBA1, UBAP2L, UBC, UBE2A, UBR1, UBXN2B, UGDH, UIMC1, UNC13B, UNG,
USP10, USP14, USP16, USP19, USP20, USP32, USP45, VCP, VCPIP1, VIM, WEE1, WRNIP1, XPO6, YTHDC1, ZBTB16, ZBTB21, ZBTB7A, ZC3H11A, ZC3HC1, ZEB1, ZFP36, ZFPM1, ZHX1, ZMYM3, ZNF335,
ZNF516, ZYX
